Organism: Homo sapiens
Source: ChEA3 tissue library, ovary
Content: genes co-expressed with the factor in samples of this tissue

Co-expressed genes (300):
UBL5P4, CTD-2562G15.2, AC006499.1, CTD-2535P7.1, AC004062.2, FRG2DP, PGAM1P13, CNGA2, GOLGA2P4, TUBBP9, RP11-326L9.2, CTC-320C6.1, RP11-433C9.3, WASF1P1, AP000563.2, FUNDC2P4, ANKRD26P2, FRG2MP, RPL32P34, CYP4F30P, RP11-69H7.4, RP4-566D2.1, CCT4P2, ARL5AP4, AP004290.1,
VDAC1P3, AC092570.3, RP11-24M17.5, IGHV3-60, RPL32P9, NRBF2P3, KNOP1P2, XX-FW81066F1.2, DEFB132, RP5-937E21.8, RP11-543B16.2, HMGB3P9, RP11-692M12.5, SC22CB-1E7.1, AC011290.5, RPL31P2, ZRSR2, PPP1R11P1, SIRPAP1, RP11-403E24.1, RP11-460B17.1, RP4-614C10.1, RP11-507M3.1, YPEL5P1, RPS4XP16,
SMPD4P1, GOLGA2P9, TUBA3C, RP11-121C6.4, ANKRD36P1, RP11-365F18.3, AHI1, FOXP3, BTBD6P1, ACTL7B, RP11-447L10.1, HNRNPA1P29, CCNB2P1, AL513122.1, SLC4A1APP1, GLULP6, VSIG8, LL22NC03-24A12.9, RPEP4, RP11-15E1.4, RP11-65J3.6, FGF20, IGLV1-36, KCTD10P1, KRTDAP,
LOC100421166, RP11-247I13.3, PHF5AP1, IGHV3OR16-10, TIFA, NMD3P2, RP11-426L16.10, RCN1P1, PPP1R2C, DNM1P51, MTND4P4, RP11-720N19.1, AC007679.4, RP11-1H8.4, RP11-813B8.1, IGHV3OR16-15, CH17-128G5.1, RP3-344J20.1, RP11-78H18.2, BTF3P11, NUTM2B, TINCR, RP11-154D3.1, IGHV1OR15-6, TSSK5P,
TSGA10, SHISA6, GSTM1, TRIOBP, NPM1P52, MTND5P7, RPL17P25, NXF3, GPATCH2, LINC00431, KCNV1, CKLF-CMTM1, RP11-613E4.4, HTR3B, RPSAP70, AC073610.5, RP13-395E19.4, PRSS48, RPL23AP86, RP11-834C11.7, ARID3B, OR4A42P, CNN2P7, PRSS36, THAP2,
ENO4, RP11-152C15.1, SEPTIN7P6, TMEM215, KCNA6, RP11-32B5.1, F2RL2, ST3GAL3, ZFX, RP3-423B22.5, RP11-378J18.10, SLC10A7, IGHV7-81, UGT2A1, LIG3, RP11-573M3.3, UNC93B5, KRT8P2, DMRT3, AL513523.1, AL513523.2, CYP2G1P, KRT8P41, KRT17P2, RP11-635N19.2,
PRR14L, ALAS2, VDAC1P6, RPL5P24, RP11-159H22.1, ZNF34, RP11-125H8.1, ZSCAN20, KDM3B, GABRA6, IGHV2OR16-5, ZNF630, AC068044.1, RP11-335G20.7, TKTL1, RP11-157J24.1, AP000357.4, GTF2A1, RP11-190G13.4, NKAPD1, AC019070.1, TEX55, FRS3, CD8B, ATXN7L1,
SYT7, AGK, RP11-12A2.1, RP5-1092L12.2, FGF4, RP11-686D22.3, DUXA, LILRB1, HERC2P10, BCAR1P1, ZNF419, ZBTB37, SKP1P1, GALNT6, ENPP7P2, RP11-204C16.4, CYP4F27P, AIFM2, TTC21A, FBXW4P1, SPATA33, NPM1P30, BTF3P6, APOBEC3F, TRIM44,
ZNF304, AC108938.5, RP13-228J13.6, KCNK5, H1-1, AC104304.4, C11orf42, PCDHGA4, FHIP2A, BMPR1AP2, TRMT10A, RP3-323B6.1, WDR89, MTCP1, PRORY, ZNF721, TLK2, KLK1, TCP11L2, CLCNKA, CACYBPP1, NIPBL, TBC1D25, ZNF780B, MID2,
RP11-299H22.3, CH17-258A22.4, MYBPHL, GOLGA6L7, CMTM4, DNAAF8, IGHV3-63, URAHP, RGS17P1, DSTYK, RAB28, MIER3, DIP2B, GOLGA5P1, MYLK2, ARRDC5, ZBTB32, MAN1A2, FOXO6, CHD4, ALS2, RPL9P3, INMT-MINDY4, AC005300.5, DTX3L,
WASHC2FP, GPATCH4, ATXN7L3B, ACTG1P22, FBXO42, RPL29P14, RP11-771F20.1, ZNF680, RSPO3, FAM13A, ZMYM4, WDR48, DFFBP1, TSPAN19, F11R, TRAF3IP3, LEPROTL1, CLN8, AMPD1, USP9X, AC026150.6, TRGV2, RPSAP69, NT5C1B-RDH14, RPL29P11,
ZNF223, DECR1, SDHAP1, NUTM2A, MUC1, PATE4, ANKIB1, ADD3, BPNT1, CREB1, RP11-536L3.4, CCNE1, RP11-588L15.1, AACSP1, TRPC5, BAG4, MLF1, TRERF1, KIAA0232, AC016292.3, DPEP3, PUS3, CZIB, CPLX3, LRCH1

Transcription factor: ZNF436 (zinc finger protein 436)
